sodium ion transport
Xenopus laevis, Gene Ontology annotations

The directed movement of sodium ions (Na+) into, out of or within a cell, or between cells, by means of some agent such as a transporter or pore.

Identifier: GO:0006814
Synonyms: sodium transport
Parent terms: is a metal ion transport
Child terms with annotated genes: sodium ion transmembrane transport (12)
Aspect: biological process
Evidence codes: IEA electronic annotation

Genes annotated directly: acts upstream of or within, IEA (40):
- asic1.L (acid sensing ion channel subunit 1 L homeolog)
- asic1.S (acid sensing ion channel subunit 1 S homeolog)
- asic2.L (acid sensing ion channel subunit 2 L homeolog)
- asic2.S (acid sensing ion channel subunit 2 S homeolog)
- asic4.L (acid sensing ion channel subunit family member 4 L homeolog)
- asic4.S (acid sensing ion channel subunit family member 4 S homeolog)
- atp1b1.L (ATPase Na+/K+ transporting subunit beta 1 L homeolog)
- atp1b1.S (ATPase Na+/K+ transporting subunit beta 1 S homeolog)
- atp1b2.L (ATPase, Na+/K+ transporting, beta 2 polypeptide L homeolog)
- atp1b2.S (ATPase, Na+/K+ transporting, beta 2 polypeptide S homeolog)
- atp1b3.L (ATPase Na+/K+ transporting subunit beta 3 L homeolog)
- atp1b3.S (ATPase Na+/K+ transporting subunit beta 3 S homeolog)
- atp1b4.L (ATPase, Na+/K+ transporting, beta 4 polypeptide L homeolog)
- atp4b.L (ATPase H+/K+ transporting subunit beta L homeolog)
- atp4b.S (ATPase H+/K+ transporting subunit beta S homeolog)
- commd3.L (COMM domain containing 3 L homeolog)
- scn1a.S (sodium channel, voltage gated, type I alpha subunit S homeolog)
- scn1b.L (sodium channel, voltage gated, type I beta subunit L homeolog)
- scn1b.S (sodium channel, voltage gated, type I beta subunit S homeolog)
- scn3b.L (sodium channel, voltage gated, type III beta subunit L homeolog)
- scn3b.S (sodium channel, voltage gated, type III beta subunit S homeolog)
- scn5a.L (sodium channel, voltage gated, type V alpha subunit L homeolog)
- scn5a.S (sodium channel, voltage gated, type V alpha subunit S homeolog)
- scnn1a.L (sodium channel, non voltage gated 1 alpha subunit L homeolog)
- scnn1a.S (sodium channel, non voltage gated 1 alpha subunit S homeolog)
- scnn1b.L (sodium channel, non voltage gated 1 beta subunit L homeolog)
- scnn1b.S (sodium channel, non voltage gated 1 beta subunit S homeolog)
- scnn1d.L (sodium channel, non voltage gated 1 delta subunit L homeolog)
- scnn1g.L (sodium channel, non voltage gated 1 gamma subunit L homeolog)
- scnn1g.S (sodium channel, non voltage gated 1 gamma subunit S homeolog)
- slc9a1.L (solute carrier family 9 member 1 L homeolog)
- slc9a1.S (solute carrier family 9 member 1 S homeolog)
- slc9a4.L (solute carrier family 9 member A4 L homeolog)
- slc9a4.S (solute carrier family 9 member A4 S homeolog)
- slc9a5.L (solute carrier family 9 member A5 L homeolog)
- slc9a6.L (solute carrier family 9, subfamily A (NHE6, cation proton antiporter 6), member 6 L homeolog)
- slc9a7.L (solute carrier family 9 member A7 L homeolog)
- slc9a7.S (solute carrier family 9 member A7 S homeolog)
- slc9a8.S (solute carrier family 9 member 8 S homeolog)
- slc9a9.L (solute carrier family 9, subfamily A (NHE9, cation proton antiporter 9), member 9 L homeolog)

Further genes annotated to more specific terms (3):
- atp1a1.L (ATPase Na+/K+ transporting subunit alpha 1 L homeolog)
- grin1.L (glutamate ionotropic receptor NMDA type subunit 1 L homeolog)
- nalcn.S (sodium leak channel, non selective S homeolog)
